# N-methyltransferase activity

Organism: Xenopus tropicalis
Source: Gene Ontology annotations
Aspect: molecular function
Evidence codes: IBA biological aspect of ancestor; IEA electronic annotation; ISS sequence or structural similarity

Catalysis of the transfer of a methyl group to the nitrogen atom of an acceptor molecule.

Genes annotated directly (4):
- hnmt (histamine N-methyltransferase): enables, IEA
- prmt1 (protein arginine methyltransferase 1): enables, ISS; IEA
- prmt8 (protein arginine methyltransferase 8): enables, IEA
- setd3 (SET domain containing 3, actin N3(tau)-histidine methyltransferase): enables, IEA

Genes annotated directly: enables, IBA (38):
inmt LOC100127826 LOC100485680 LOC100485824 LOC100485981 LOC100491049 LOC100491215 LOC100491384 LOC100491548 LOC100491890 LOC100492062 LOC100492889 LOC100493051 LOC100493148 LOC100496871 LOC100497161 LOC100497323 LOC100497639 LOC100497944 LOC101731924 LOC101733847 LOC101735031 LOC108645503 LOC108645664 LOC108645666
LOC116412074 mett MGC88898 nnmt pmt pnmt.2 XB5771954 XB5814630 XB5821669 XB5846730 XB5873751 XB5945007 zbtb16

Further genes annotated to more specific terms (76):
mettl5, eef1akmt3, nsd1, setdb2, setd6, ehmt1, kmt5b, mettl9, kmt5a, camkmt, setd7, nsd2, fdxacb1, ash1l, mettl25b, mettl21a, kmt2b, mettl15, tfb2m, setd2, pnmtl, smyd1, carm1l, ezh2, nsd3,
smyd5, eef2kmt, hemk1, ndufaf7, LOC100496633, kmt2c, prmt2, eef1akmt2, prmt9, eef1akmt4, kmt2a, suv39h1, trmt11, trmt1, hemk2, prdm6, carm1, pnmt, prmt7, dot1l, setd1b, prmt5, eef1akmt1, mettl23, atpsckmt,
vcpkmt, antkmt, setd1a, LOC116406437, rnmt, smyd3, mettl13, fbl, prmt3, gnmt, smyd2, kmt2d, zcchc4, XB5913776, suv39h2, ezh1, setd4, etfbkmt, kmt5c, dimt1, ehmt2, setdb1, prmt6, mettl18, tfb1m,
pemt

Identifier: GO:0008170
Parent terms: is a methyltransferase activity
Child terms with annotated genes: rRNA (adenine-N6,N6-)-dimethyltransferase activity (4); phosphoethanolamine N-methyltransferase activity (1); phosphatidyl-N-methylethanolamine N-methyltransferase activity (1); mRNA 5'-cap (guanine-N7-)-methyltransferase activity (1); phenylethanolamine N-methyltransferase activity (1); phosphatidylethanolamine N-methyltransferase activity (1); nicotinamide N-methyltransferase activity (1); rRNA (adenine-N6-)-methyltransferase activity (2); arginine N-methyltransferase activity (12); lysine N-methyltransferase activity (47); glycine N-methyltransferase activity (1); protein-L-histidine N-tele-methyltransferase activity (2); protein-glutamine N-methyltransferase activity (3); histamine N-methyltransferase activity (1); rRNA (uridine-N3-)-methyltransferase activity (1); rRNA (cytosine-N4-)-methyltransferase activity (1); protein-L-histidine N-pros-methyltransferase activity (1); tRNA (guanine(10)-N2)-methyltransferase activity (1); tRNA (guanine(26)-N2)-dimethyltransferase activity (1)
